Organism: Escherichia coli K-12
Source: Gene Ontology annotations
Aspect: molecular function
Evidence codes: IEA electronic annotation

Genes annotated directly (1):
- kduD (2-keto-3-deoxy-D-gluconate dehydrogenase): enables, IEA

GO term: 2-deoxy-D-gluconate 3-dehydrogenase activity
Catalysis of the reaction: 2-deoxy-D-gluconate + NAD+ = 3-dehydro-2-deoxy-D-gluconate + NADH + H+.
Identifier: GO:0008678
Parent terms: is a oxidoreductase activity, acting on the CH-OH group of donors, NAD or NADP as acceptor
